Organism: Mus musculus
Source: DoRothEA, low-confidence levels D and E
Confidence scale: A (highest, curated) to E (lowest, predicted from motifs or co-expression)

Confidence E, negative mode of regulation (324):
Tmem237, Mrtfb, Phip, Micu3, Pdpr, Arnt, Zfp28, Smad4, Prdm11, Usp33, Helz, Zbtb41, Cep192, Sf3b1, Zfp641, Pex1, Tsc1, Zfy1, Zfp426, Tub, Ddhd2, Lrch3, Senp7, Zfp445, Mtmr9,
Miga1, Kmt5b, Ttc21b, Zfp9, Appbp2, Dop1a, Runx1t1, Ccdc39, Dcaf17, Plekhh2, Nhlrc3, Cep120, Zfhx3, Wdr17, Prtg, Tars3, Kansl1l, Ubr5, Akap11, Pygo1, Sap30l, Pik3c2a, Bace1, Alg10, Brwd1,
Sass6, Ccdc82, Frs2, Zfp37, Rnf217, Wasf3, Bbof1, Cep126, Edrf1, U2surp, Golgb1, Poli, Rab11fip2, Polk, Mga, Trim23, Adnp, Tpr, Bltp1, Brd3, Thumpd1, Prdm2, Rttn, Zcchc4, Zdhhc17,
Fndc3a, Zfp507, Mbd5, Capn7, Aph1c, Sacs, Wdr19, Vezf1, Angpt1, Zbtb44, Hectd2, Prkd3, Tor1aip1, Ankfy1, Zfp90, Cep350, Ago3, Togaram1, Ryk, Zbtb37, Fer, Ercc5, Cplane1, Ccp110, Mlh3,
Dnal1, Bivm, Tnks, Cflar, Zfp780b, Cope, Cltb, Ttc28, Zfp59, Carf, Ipo9, Map3k12, Nr2c2, Arid4a, Tmem67, Atp6v1f, Cenpc1, Dpy19l4, Bbx, Synj2bp, Trappc11, Chd9, Gopc, Etaa1, Rif1,
Bptf, Mre11a, Nhlrc2, Pabpc5, Foxj2, Ube2q2, Usp44, Dip2c, Rsbn1l, Mbtd1, Sall2, Dstyk, Trmt10b, Skic3, Nek9, Dennd4c, Cntln, Mysm1, Zfp148, Atrx, Rufy2, Zscan12, Dnajb14, Zmynd11, Dis3l,
Ankrd6, Phf2, Dhx57, Lca5, AI597479, Pkd2, Zfp397, Phc3, Cryzl1, Zfy2, Ankrd44, Vps13c, Evc, Mef2a, Ash1l, Rnf146, Smad5, Ubr3, Zfp790, Zfp30, Zfp251, Med23, Shprh, Vps13b, Zfp607b,
Psip1, Zfp566, Fbxo30, Ice1, Dcbld2, Cds2, Tspyl4, Rsf1, Zc3h13, Tmem170b, Scrn1, Zfp182, Rictor, Ddhd1, Cyp2u1, Klhdc1, Cilk1, Ndufs6, Stat5b, Bmpr1a, Nudt6, Zbtb26, Tbcel, Clasp2, Ankar,
Crtc3, Fam161a, Dtwd1, Ap2s1, Mcm3ap, Cep68, Ttbk2, Zfp280d, Aff1, Zfp626, Gpatch2l, Zfp607a, Rps6kc1, Mtr, Arl10, Als2, Mtx3, Ddx17, Klhl20, Rnf38, Usp48, Zfp60, Dnaaf9, Nup133, Dennd11,
Caps2, Trim44, Kmt2a, Haus3, Cep295, Inpp4a, Klhl42, Kidins220, Zfp532, Zfp112, Gprasp1, Eif2ak2, Rnpc3, Vamp4, Marf1, Ulk2, Zscan29, Trpm7, Rbpj, Lats1, Lrp6, Cep290, Git2, Intu, Krit1,
Wdr35, Bod1l, Aph1b, Virma, Zfp82, Fam13b, Clasp1, Mbtps1, Aass, Rragb, Ptpn21, Jak2, Ercc4, Tasor, Zbtb4, Map9, Dmtf1, Agl, Zfp850, Chic1, Aurkaip1, Zc3h6, Casd1, Dpp8, Zkscan8,
Pms1, Tmem11, Trpc1, Zdbf2, Cntrl, Sec22c, Ubxn7, Zfp382, Dmtf1l, Qser1, Gabpa, Rbsn, Scaf11, Washc4, Peg3, Fam76b, Myo9a, Cox11, Itsn1, Zfp74, Saxo6, Herc1, Tyw3, Dync1li2, Wdr48,
Tmtc3, Fat4, Nr2c1, Nup54, Fam8a1, Rbfox2, Mettl14, Fam184a, Abraxas1, Kat6b, Tnrc6a, Casp8ap2, Fan1, Mllt10, Rimklb, Hcfc2, Dnajc13, Spata25, Zfp583, Mettl8, Cul5, Dync2h1, Gpatch8, Gnpda2

Transcription factor: Zfp354c (zinc finger protein 354C)
